# apobec3a

Organism: Homo sapiens
Source: Harmonizome dataset GeneRIF Biological Term Annotations
Set type: biological term
Association: gene-biological term associations from literature-supported statements describing functions of genes
Measurement: association by literature curation

apolipoprotein B mRNA editing enzyme, catalytic polypeptide-like 3A. This gene is a member of the cytidine deaminase gene family. It is one of seven related genes or pseudogenes found in a cluster, thought to result from gene duplication, on chromosome 22. Members of the cluster encode proteins that are structurally and functionally related to the C to U RNA-editing cytidine deaminase APOBEC1. The protein encoded by this gene lacks the zinc binding activity of other family members. The protein plays a role in immunity, by restricting transmission of foreign DNA such as viruses. One mechanism of foreign DNA restriction is deamination of foreign double-stranded DNA cytidines to uridines, which leads to DNA degradation. However, other mechanisms are also thought to be involved, as anti-viral effect is not dependent on deaminase activity. Two transcript variants encoding different isoforms have been found for this gene. [provided by RefSeq, Jul 2012] (NCBI Entrez Gene Database, 200315)

Genes (7):
AICDA, APOBEC3A, APOBEC3B, APOBEC3C, APOBEC3G, APOBEC3H, TRIB3
